Relations of Homo sapiens CNNM4 in curated interaction databases, through Pathway Commons

CNNM4 interacts with AGK (BioGRID) [PMID 28712724]; ARL15 (IntAct/BioGRID) [PMID 28514442, 33961781]; ARMC6 (BioGRID) [PMID 33961781]; B4GAT1 (BioGRID) [PMID 33961781]; BTNL2 (BioGRID) [PMID 33961781]; C11orf52 (BioGRID) [PMID 34079125]; CCNF (BioGRID) [PMID 36114006]; CD9 (IntAct) [PMID 26686862]; CFTR (IntAct) [PMID 36012204]; CLEC2D (BioGRID) [PMID 33961781]; CUL3 (IntAct/BioGRID) [PMID 21145461]; DIO3 (BioGRID) [PMID 33961781]; DPP4 (BioGRID) [PMID 34709727]; ESR2 (BioGRID) [PMID 29509190]; GP5 (BioGRID) [PMID 33961781]; GPR173 (BioGRID) [PMID 33961781]; GZMH (BioGRID) [PMID 33961781]; HLA-DQB1 (BioGRID) [PMID 33961781]; HLA-DRA (BioGRID) [PMID 33961781]; HLA-G (BioGRID) [PMID 33961781]; HNRNPL (BioGRID) [PMID 28611215]; HSCB (IntAct/BioGRID) [PMID 28380382]; ICAM2 (BioGRID) [PMID 33961781]; IQCB1 (IntAct/BioGRID) [PMID 27173435]; KCNE4 (BioGRID) [PMID 33961781].
CNNM4 interacts with KCNK3 (IntAct) [PMID 36012204]; KLK14 (BioGRID) [PMID 33961781]; KLRD1 (BioGRID) [PMID 33961781]; KRAS (BioGRID) [PMID 34079125]; LGALS1 (BioGRID) [PMID 33961781]; LGALS9 (BioGRID) [PMID 31995728]; LMBR1L (BioGRID) [PMID 31073040]; LPAR2 (BioGRID) [PMID 33961781]; LRRC39 (IntAct/BioGRID) [PMID 26186194, 28514442, 33961781]; LY86 (BioGRID) [PMID 33961781]; MBLAC2 (IntAct/BioGRID) [PMID 28514442]; P2RY6 (IntAct/BioGRID) [PMID 30833792]; PTCH1 (BioGRID) [PMID 26186194]; PTP4A1 (IntAct/BioGRID) [PMID 27432908, 27880917, 28330616, 28675297, 33961781]; PTP4A2 (IntAct/BioGRID) [PMID 17353931, 27432908, 27880917, 28330616, 28514442, 28675297 and 1 more]; PTPRO (BioGRID) [PMID 27432908]; RAB35 (BioGRID) [PMID 34079125]; RHOB (BioGRID) [PMID 34079125]; RNF113A (BioGRID) [PMID 35819319]; S1PR1 (BioGRID) [PMID 33961781]; S1PR4 (BioGRID) [PMID 33961781]; SFTPC (BioGRID) [PMID 33961781]; SGCZ (BioGRID) [PMID 33961781]; SLURP1 (BioGRID) [PMID 33961781]; STK16 (BioGRID) [PMID 33961781].
CNNM4 interacts with TMEM106A (BioGRID) [PMID 33961781]; TMPRSS11B (BioGRID) [PMID 34709727]; TMPRSS4 (BioGRID) [PMID 34709727]; TRIM25 (BioGRID) [PMID 29117863]; TSPAN15 (BioGRID) [PMID 33961781]; TYRO3 (IntAct/BioGRID) [PMID 35384245]; TYROBP (BioGRID) [PMID 33961781]; UNC93B1 (IntAct/BioGRID) [PMID 30833792]; UPK2 (BioGRID) [PMID 33961781]; VIRMA (BioGRID) [PMID 29507755]; WNT5A (BioGRID) [PMID 33961781].